Relations of Homo sapiens COBLL1 in curated interaction databases, through Pathway Commons

COBLL1 interacts with ACTB (BioGRID) [PMID 34079125]; ACTC1 (BioGRID) [PMID 30890647]; ACTG1 (BioGRID) [PMID 35271311]; AHCY (IntAct) [PMID 28877994]; AK1 (IntAct/BioGRID) [PMID 26496610]; AMOTL1 (IntAct/BioGRID) [PMID 27173435]; ATG16L1 (BioGRID) [PMID 37689310]; BLTP3B (IntAct/BioGRID) [PMID 27173435]; BTBD8 (IntAct/BioGRID) [PMID 26496610]; CAV1 (BioGRID) [PMID 34079125]; CBX3 (BioGRID) [PMID 35831314]; CDADC1 (IntAct/BioGRID) [PMID 27173435]; CDC42 (BioGRID) [PMID 31871319]; CDH1 (BioGRID) [PMID 25468996]; CEP43 (IntAct/BioGRID) [PMID 26496610]; CFTR (IntAct) [PMID 36012204]; CTTN (IntAct) [PMID 28877994]; CUL4A (BioGRID) [PMID 35831314]; DDB1 (BioGRID) [PMID 35831314]; DDHD1 (IntAct/BioGRID) [PMID 27173435]; DDX3X (IntAct) [PMID 22810585]; DHX38 (BioGRID) [PMID 35831314]; DLG3 (IntAct/BioGRID) [PMID 26496610]; DVL2 (IntAct/BioGRID) [PMID 26496610]; EGFR (IntAct/BioGRID) [PMID 35384245].
COBLL1 interacts with EZR (IntAct/BioGRID) [PMID 29568061, 34079125]; FAM117A (IntAct/BioGRID) [PMID 27173435]; FGFR1 (IntAct/BioGRID) [PMID 35384245]; HMBOX1 (IntAct/BioGRID) [PMID 27173435]; HSP90AA1 (IntAct/BioGRID) [PMID 26496610]; HSPA5 (BioGRID) [PMID 35831314]; HSPA8 (BioGRID) [PMID 35831314]; IFFO1 (IntAct/BioGRID) [PMID 27173435]; ILF3 (BioGRID) [PMID 35271311]; ITGB3BP (IntAct/BioGRID) [PMID 26496610]; KIF23 (BioGRID) [PMID 35831314]; LCK (BioGRID) [PMID 34079125]; LYN (BioGRID) [PMID 34079125]; MAPK1 (IntAct) [PMID 34591642]; MARCKS (BioGRID) [PMID 34079125]; NAPA (IntAct) [PMID 28877994]; NAPG (IntAct) [PMID 28877994]; NRDC (BioGRID) [PMID 22294699]; NUP93 (BioGRID) [PMID 35831314]; OCLN (BioGRID) [PMID 34079125]; PACSIN1 (IntAct/BioGRID) [PMID 20936779, 28514442, 31413325, 33961781]; PACSIN2 (IntAct/BioGRID) [PMID 26186194, 28514442, 33961781, 35271311]; PACSIN3 (IntAct/BioGRID) [PMID 26186194, 28514442, 33961781, 35271311]; PFN1 (BioGRID) [PMID 34079125]; PHGDH (IntAct) [PMID 28877994].
COBLL1 interacts with PLEKHA7 (IntAct) [PMID 28877994]; PPP4R3A (IntAct/BioGRID) [PMID 26496610]; RAF1 (BioGRID) [PMID 36244648]; RDX (BioGRID) [PMID 34079125]; RPN1 (IntAct) [PMID 28877994]; RPRD1B (IntAct) [PMID 28877994]; RPSA (IntAct) [PMID 28877994]; RRBP1 (IntAct) [PMID 28877994]; RSPRY1 (IntAct) [PMID 28877994]; SAFB (IntAct) [PMID 28877994]; SCML1 (IntAct/BioGRID) [PMID 27173435]; SDC4 (IntAct) [PMID 28877994]; SEC13 (IntAct) [PMID 28877994]; SEC23A (IntAct) [PMID 28877994]; SEC23B (IntAct) [PMID 28877994]; SEC24C (IntAct) [PMID 28877994]; SEH1L (IntAct) [PMID 28877994]; SEMA7A (IntAct) [PMID 28877994]; SEPHS1 (IntAct) [PMID 28877994]; SEPTIN2 (IntAct) [PMID 28877994]; SEPTIN7 (IntAct) [PMID 28877994]; SERPINH1 (IntAct) [PMID 28877994]; SET (IntAct) [PMID 28877994]; SETD1A (IntAct) [PMID 28877994]; SF1 (IntAct) [PMID 28877994].
COBLL1 interacts with SFN (IntAct/BioGRID) [PMID 36931259]; SFPQ (IntAct) [PMID 28877994]; SGF29 (IntAct) [PMID 28877994]; SGTA (IntAct) [PMID 28877994]; SH3GL1 (IntAct) [PMID 28877994]; SH3KBP1 (IntAct) [PMID 28877994]; SHKBP1 (IntAct) [PMID 28877994]; SIPA1L3 (IntAct) [PMID 28877994]; SLBP (IntAct) [PMID 28877994]; SMARCA5 (BioGRID) [PMID 35831314]; SMN1 (IntAct) [PMID 28877994]; SMN2 (IntAct) [PMID 28877994]; SMTN (IntAct) [PMID 28877994]; SNRNP70 (IntAct) [PMID 28877994]; SNW1 (IntAct) [PMID 28877994]; SNX9 (IntAct) [PMID 28877994]; SORBS1 (IntAct) [PMID 28877994]; SORBS2 (IntAct) [PMID 28877994]; SORT1 (IntAct/BioGRID) [PMID 26496610]; SPINT1 (IntAct) [PMID 28877994]; SPTAN1 (IntAct) [PMID 28877994]; SPTBN1 (IntAct) [PMID 28877994]; SQSTM1 (IntAct) [PMID 28877994]; SRC (IntAct) [PMID 28877994]; SRRM2 (IntAct) [PMID 28877994].
COBLL1 interacts with SRRT (IntAct/BioGRID) [PMID 28877994, 35831314]; SSR1 (IntAct) [PMID 28877994]; STOML2 (IntAct) [PMID 28877994]; STON2 (IntAct) [PMID 28877994]; TLK2 (IntAct/BioGRID) [PMID 27173435]; TMBIM6 (IntAct/BioGRID) [PMID 32296183]; USP7 (BioGRID) [PMID 36243803]; VASP (BioGRID) [PMID 34079125]; WDR11 (BioGRID) [PMID 35831314]; YWHAB (IntAct/BioGRID) [PMID 28514442, 33961781, 36931259]; YWHAE (IntAct/BioGRID) [PMID 35271311, 36931259]; YWHAG (IntAct/BioGRID) [PMID 28514442, 33961781, 36931259]; YWHAH (IntAct/BioGRID) [PMID 28514442, 33961781, 36931259]; YWHAQ (IntAct/BioGRID) [PMID 28514442, 36931259]; YWHAZ (BioGRID) [PMID 35271311, 36931259]; ZRANB1 (BioGRID) [PMID 35944360].
COBLL1 is in a complex with BMI1 (CORUM) [PMID 15009096]; CBX3 (CORUM) [PMID 15009096]; CBX8 (CORUM) [PMID 15009096]; CENPA (CORUM) [PMID 15009096]; CENPB (CORUM) [PMID 15009096]; CENPC (CORUM) [PMID 15009096]; CENPH (CORUM) [PMID 15009096]; CENPI (CORUM) [PMID 15009096]; CENPK (CORUM) [PMID 15009096]; CENPL (CORUM) [PMID 15009096]; CENPM (CORUM) [PMID 15009096]; CENPO (CORUM) [PMID 15009096]; CENPU (CORUM) [PMID 15009096]; CUL4A (CORUM) [PMID 15009096]; DDB1 (CORUM) [PMID 15009096]; DHX38 (CORUM) [PMID 15009096]; FBL (CORUM) [PMID 15009096]; HSPA5 (CORUM) [PMID 15009096]; HSPA8 (CORUM) [PMID 15009096]; KIF23 (CORUM) [PMID 15009096]; NUP93 (CORUM) [PMID 15009096]; PLPPR3 (CORUM) [PMID 15009096]; RACGAP1 (CORUM) [PMID 15009096]; RING1 (CORUM) [PMID 15009096]; RNF2 (CORUM) [PMID 15009096].
COBLL1 is in a complex with RSF1 (CORUM) [PMID 15009096]; SHCBP1 (CORUM) [PMID 15009096]; SMARCA5 (CORUM) [PMID 15009096]; SRRT (CORUM) [PMID 15009096]; SSRP1 (CORUM) [PMID 15009096]; SUPT16H (CORUM) [PMID 15009096]; VIRMA (CORUM) [PMID 15009096]; WDR11 (CORUM) [PMID 15009096]; WTAP (CORUM) [PMID 15009096]; ZC3H13 (CORUM) [PMID 15009096]; ZFP91 (CORUM) [PMID 15009096].